# serotonin receptor activity (GO:0099589)

Organism: Caenorhabditis elegans
Source: WormEnrichr library GO Molecular Function GeneRIF Predicted zscore
Set type: genes predicted for the term from their co-expression with genes already linked to it

Genes (200):
klu-1, mpz-1, sipa-1, unc-14, arrd-6, H01G02.3, inx-1, shl-1, trp-2, dop-1, avr-14, F21D12.3, gpa-7, pde-3, slo-2, eat-4, nlp-8, mgl-2, lim-9, ncx-4, npr-16, amt-3, unc-43, VM106R.1, F54C9.7,
F32B5.7, unc-58, T06F4.1, arrd-17, acy-2, gar-1, camt-1, nrx-1, F28E10.1, bug-1, cah-6, ZC581.9, egl-2, nlp-14, kin-1, lgc-39, dyc-1, kin-2, cmk-1, rhgf-1, nhr-1, olrn-1, qui-1, T12A7.2, aex-3,
rbf-1, W05H12.1, tbc-8, cah-2, unc-41, tag-180, apt-9, syd-1, DH11.5, cest-19, tax-6, unc-1, srsy-2, exp-2, rpy-1, nca-2, lgc-46, T13H5.1, twk-2, nssp-70, unc-13, unc-64, ckr-2, lec-3, cal-4,
seb-3, nep-21, dgk-5, ilcr-1, F25E5.16, gbb-1, T28D6.5, npr-3, sbt-1, mfsd-6, lge-1, H10E21.5, tbc-16, frm-3, daf-5, glr-5, trk-1, snt-4, F20D6.8, C26D10.6, drn-1, cab-1, unc-80, rgs-6, pghm-1,
unc-7, lev-10, ZK265.7, flp-1, egl-21, nlp-13, pdfr-1, nep-11, F10E7.9, gbb-2, cdka-1, cpna-5, cho-1, unc-18, dop-2, Y54G2A.26, madd-4, unc-10, trp-1, unc-2, mec-1, egl-8, pde-4, aexr-3, K05F1.6,
frm-8, F54G2.1, lgc-56, hif-1, twk-17, sul-2, rab-3, unc-77, tpa-1, cpna-4, unc-79, twk-43, unc-103, abts-3, ccb-1, fmil-1, prhg-1, unc-25, C03H5.6, nep-26, plc-1, sue-1, nanp-1, glb-24, cha-1,
xbx-5, unc-9, ckr-1, dop-3, rga-6, nrsn-1, mgl-3, kvs-3, aat-5, rimb-1, sad-1, jip-1, npr-2, frpr-9, glc-3, dop-5, unc-17, kcnl-1, dmsr-1, dmsr-8, pitp-1, pdf-1, unc-36, pll-1, ptl-1,
tyra-3, lgc-58, dlk-1, F54E4.3, ubc-17, dgk-1, tom-1, sol-1, jnk-1, gpcp-1, npr-7, ida-1, jph-1, dyn-1, daf-37, marc-5, pde-1, glb-25, clip-1, clh-2, gar-2, saeg-1, unc-104, snt-1, F19C6.3
